Phenotype: Pulmonary interstitial lymphocyte infiltration
Species: Homo sapiens
Database: Human Phenotype Ontology gene annotations
Description: Abnormal accumulation of lymphocytes in the interstitium of the lung.
Identifier: HP:0033582
Parent terms: is a Abnormal pulmonary interstitial morphology
Child terms with annotated genes: Lymphocytic interstitial pneumonia (4); Follicular bronchiolitis (1)

Genes with this phenotype in their diseases (1):
- IL2RA (interleukin 2 receptor subunit alpha): immunodeficiency due to CD25 deficiency (OMIM:606367, 1/1)

Further genes annotated to more specific terms (5):
- TRAF3 (TNF receptor associated factor 3)
- HLA-DPB1 (major histocompatibility complex, class II, DP beta 1)
- STAT5B (signal transducer and activator of transcription 5B)
- IL2RB (interleukin 2 receptor subunit beta)
- ITPR3 (inositol 1,4,5-trisphosphate receptor type 3)
